Kinase: FGFR4 (fibroblast growth factor receptor 4)
Species: Homo sapiens
Database: KEA3, The Kinase Library library
Content: substrates predicted from peptide-array kinase motifs

Predicted substrates (89):
- GAREM2 (GRB2 associated regulator of MAPK1 subtype 2)
- TRPC6 (transient receptor potential cation channel subfamily C member 6)
- WDR70 (WD repeat domain 70)
- PPP2R5E (protein phosphatase 2 regulatory subunit B'epsilon)
- EPHA7 (EPH receptor A7)
- HNF4A (hepatocyte nuclear factor 4 alpha)
- CSF2RB (colony stimulating factor 2 receptor subunit beta)
- LRBA (LPS responsive beige-like anchor protein)
- SYNE2 (spectrin repeat containing nuclear envelope protein 2)
- PLEC (plectin)
- LAX1 (lymphocyte transmembrane adaptor 1)
- U2SURP (U2 snRNP associated SURP domain containing)
- MPP7 (MAGUK p55 scaffold protein 7)
- NYAP2 (neuronal tyrosine-phosphorylated phosphoinositide-3-kinase adaptor 2)
- KDR (kinase insert domain receptor)
- SEC14L3 (SEC14 like lipid binding 3)
- ARNT (aryl hydrocarbon receptor nuclear translocator)
- ARHGAP30 (Rho GTPase activating protein 30)
- ARHGEF10L (Rho guanine nucleotide exchange factor 10 like)
- FCRL3 (Fc receptor like 3)
- IRS4 (insulin receptor substrate 4)
- SLC12A4 (solute carrier family 12 member 4)
- GAB1 (GRB2 associated binding protein 1)
- CCT8 (chaperonin containing TCP1 subunit 8)
- GAB2 (GRB2 associated binding protein 2)
- LYN (LYN proto-oncogene, Src family tyrosine kinase)
- CD22 (CD22 molecule)
- FGFR3 (fibroblast growth factor receptor 3)
- PIK3AP1 (phosphoinositide-3-kinase adaptor protein 1)
- ARHGEF2 (Rho/Rac guanine nucleotide exchange factor 2)
- GPATCH11 (G-patch domain containing 11)
- HDAC3 (histone deacetylase 3)
- CD6 (CD6 molecule)
- ERBB4 (erb-b2 receptor tyrosine kinase 4)
- PRRC2A (proline rich coiled-coil 2A)
- SKAP2 (src kinase associated phosphoprotein 2)
- SIT1 (signaling threshold regulating transmembrane adaptor 1)
- ARAF (A-Raf proto-oncogene, serine/threonine kinase)
- NIPSNAP1 (nipsnap homolog 1)
- GAB3 (GRB2 associated binding protein 3)
- CEP68 (centrosomal protein 68)
- PDCD5 (programmed cell death 5)
- THEMIS2 (thymocyte selection associated family member 2)
- TOM1L1 (target of myb1 like 1 membrane trafficking protein)
- VAV1 (vav guanine nucleotide exchange factor 1)
- ARAP3 (ArfGAP with RhoGAP domain, ankyrin repeat and PH domain 3)
- PELP1 (proline, glutamate and leucine rich protein 1)
- SRC (SRC proto-oncogene, non-receptor tyrosine kinase)
- PTK2B (protein tyrosine kinase 2 beta)
- CEP43 (centrosomal protein 43)
- ERBB3 (erb-b2 receptor tyrosine kinase 3)
- FAM107B (family with sequence similarity 107 member B)
- SEC14L2 (SEC14 like lipid binding 2)
- MCC (MCC regulator of Wnt signaling pathway)
- CDC5L (cell division cycle 5 like)
- FLT3 (fms related receptor tyrosine kinase 3)
- RAF1 (Raf-1 proto-oncogene, serine/threonine kinase)
- PDGFRA (platelet derived growth factor receptor alpha)
- HCLS1 (hematopoietic cell-specific Lyn substrate 1)
- ZFYVE16 (zinc finger FYVE-type containing 16)
- DDX41 (DEAD-box helicase 41)
- ARHGAP5 (Rho GTPase activating protein 5)
- FLT1 (fms related receptor tyrosine kinase 1)
- BLNK (B cell linker)
- KCTD12 (potassium channel tetramerization domain containing 12)
- TTN (titin)
- YES1 (YES proto-oncogene 1, Src family tyrosine kinase)
- SKAP1 (src kinase associated phosphoprotein 1)
- MARVELD3 (MARVEL domain containing 3)
- LAMTOR1 (late endosomal/lysosomal adaptor, MAPK and MTOR activator 1)
- LAT2 (linker for activation of T cells family member 2)
- KLC2 (kinesin light chain 2)
- EMD (emerin)
- TP73 (tumor protein p73)
- ABCC2 (ATP binding cassette subfamily C member 2)
- ARHGAP35 (Rho GTPase activating protein 35)
- DNAJC5 (DnaJ heat shock protein family (Hsp40) member C5)
- LAT (linker for activation of T cells)
- SH2D2A (SH2 domain containing 2A)
- ARHGEF40 (Rho guanine nucleotide exchange factor 40)
- SLITRK6 (SLIT and NTRK like family member 6)
- TUFM (Tu translation elongation factor, mitochondrial)
- ARHGAP32 (Rho GTPase activating protein 32)
- PTK2 (protein tyrosine kinase 2)
- PDGFRB (platelet derived growth factor receptor beta)
- ALOX5 (arachidonate 5-lipoxygenase)
- VIPAS39 (VPS33B interacting protein, apical-basolateral polarity regulator, spe-39 homolog)
- CNKSR1 (connector enhancer of kinase suppressor of Ras 1)
- TMC5 (transmembrane channel like 5)
